# CTCF 21964334 Chip-Seq Bcells Human

Organism: Homo sapiens
Source: Enrichr library ChEA 2022
Set type: target genes near binding peaks of a transcription factor in ChIP experiments
Resource: https://maayanlab.cloud/chea3/

Genes (1646):
AAMP AASDHPPT ABCA1 ABCA10 ABCA2 ABCB10 ABCC12 ABHD15 ABI1 ABTB2 ACAD11 ACADVL ACAN ACAP3 ACBD4 ACIN1 ACSM1 ACSS2 ACTB ACTL8 ACTN2 ACTRT2 ACY1 ACY3 ADAM15
ADAMTS6 ADAMTS7 ADAMTSL2 ADAT1 ADCY1 ADCY3 ADCY4 ADIPOQ ADM ADPRHL1 ADRA2B ADSL AFAP1L1 AGBL1 AGRN AHCYL1 AHDC1 AHNAK2 AHSA1 AJAP1 AKAP8L AKR1B15 AKR1C3 ALDH3A2 ALDH5A1
ALDH9A1 ALDOA ALG3 ALK ALKBH2 ALKBH8 ALOXE3 ALPL AMHR2 AMMECR1 AMZ1 ANGEL1 ANGPTL7 ANKH ANKLE1 ANKRD13D ANKRD17 ANKRD2 ANKRD35 ANKRD52 ANKRD53 ANXA11 ANXA9 AP2A2 AP3M2
APEH APLN APOA1 APOA5 APOBEC4 APOC4 APOE AQP1 AQR ARAP1 ARFGAP2 ARFRP1 ARG2 ARHGAP30 ARHGDIA ARHGEF12 ARHGEF16 ARHGEF17 ARHGEF19 ARHGEF2 ARID5B ARIH1 ARL2 ARL5C ARL6IP4
ARMC5 ARMCX4 ARPC5 ARRDC2 ARRDC3 ART4 ARTN ARV1 ASF1A ASF1B ASRGL1 ATF1 ATF6 ATF7IP ATG16L2 ATG4D ATG5 ATP2B4 ATP2C1 ATP6V0C ATP6V1F ATP8B2 ATP8B4 AURKAIP1 AUTS2
AVPI1 AVPR1A AZIN1 B3GNT2 B4GALNT4 B4GALT2 B9D1 BAHCC1 BAMBI BATF3 BAZ2A BBC3 BBS10 BCAM BCAS4 BCKDHB BCKDK BCL11A BCL2L1 BCO2 BCR BDNF BEST1 BEST4 BFSP1
BHLHA9 BICD2 BIK BIRC7 BLID BNIP2 BOD1 BPTF BRF2 BRWD3 BSND BTBD10 BTBD17 BTG1 BTG2 BUB3 BYSL C1QC C1QL4 C8G CA14 CABLES1 CABLES2 CACNA1S CACNG3
CACYBP CADM1 CALCA CALHM3 CAMK1D CAMTA1 CAP1 CAPN1 CAPRIN2 CAPZB CASKIN1 CASP4 CASP6 CASP7 CASQ1 CATSPER4 CBL CBLL1 CBX4 CCDC24 CCDC33 CCDC59 CCDC6 CCDC85B CCDC87
CCDC88C CCDC97 CCL16 CCND1 CCNDBP1 CCNF CCR10 CCR5 CCS CD14 CD160 CD1B CD1D CD58 CD6 CD72 CD79B CD83 CDC14A CDC20 CDC34 CDC37 CDC42BPG CDC42EP2 CDC6
CDC73 CDCA8 CDH15 CDH23 CDH24 CDK1 CDK12 CDK13 CDK2AP1 CDK3 CDK5RAP3 CDK8 CDKL4 CDKN1A CDKN1C CDT1 CEACAM1 CEACAM5 CEACAM6 CEBPB CELF2 CELF3 CENPB CENPM CEP70
CFD CFLAR CHCHD5 CHD2 CHMP6 CHMP7 CHPF CHRM4 CHRNA3 CHRNB4 CHRNG CHST11 CHST6 CIAO1 CIB1 CILP CIMAP1C CIRBP CISH CKS1B CLCN3 CLEC12B CLGN CLIC4 CLIP3
CLPB CMBL CMPK1 CMPK2 CMTM8 CNN1 CNNM2 CNNM4 CNPY2 CNTNAP4 COCH COG1 COG2 COL11A1 COL12A1 COL13A1 COL14A1 COL1A1 COL20A1 COL8A2 COL9A2 COPZ1 COQ2 CORO6 COX15
COX6A1 COXFA4L2 CPNE2 CR2 CRABP2 CRADD CREB3L4 CREBZF CREG1 CREM CRIM1 CRTAC1 CRYZ CS CSF3 CSMD1 CSMD3 CSRP2 CSTL1 CTCF CTDSPL2 CTNNA3 CTSK CTTNBP2NL CTXN1
CXCL12 CXXC5 CYB561D1 CYB5R1 CYC1 CYP17A1 CYP20A1 CYP2R1 CYP3A7 CYP46A1 DAB1 DAP DBR1 DCAF16 DCAF5 DCLRE1B DCLRE1C DCXR DDIT4 DDN DDX18 DDX23 DDX52 DDX6 DECR1
DEF8 DEFB115 DENND2C DENND4B DFFB DGAT2 DHFR DHH DHRS1 DHRS3 DHRS7B DHX16 DHX30 DIO2 DLK2 DLL4 DLX2 DLX3 DMC1 DNAJB2 DNAJC11 DNAJC22 DNAJC3 DNAJC7 DNASE1L3
DNMBP DNMT1 DNPEP DOK2 DPEP1 DPP3 DPYSL5 DRC12 DRC2 DRC8 DRP2 DTNBP1 DTX4 DUSP11 DUSP13B DUSP16 DUSP5 DUSP7 DVL1 EARS2 EDN1 EEF2 EEF2K EEIG2 EFHD2
EFNA4 EFNA5 EFNB2 EGLN1 EGR1 EGR2 EHBP1L1 EHD1 EHF EIF1 EIF2S1 EIF3F EIF4E ELAVL3 ELF3 ELF5 ELK4 ELL ELL2 ELL3 ELMO1 ELN ELOVL1 ELOVL4 EMP1
ENAH ENOSF1 ENSA EP400 EPB41 EPB41L3 EPC1 ERC1 ERCC5 ERP27 ESCO1 ESPN ESR2 ESRP1 ESRP2 ESRRA ESYT1 ETV5 EXO1 EXOSC6 EYA3 FAM111A FAM124A FAM131C FAM13B
FAM167B FAM32A FAM43A FAM53B FAM76A FAM78A FAM89A FAM91A1 FANCE FANCF FANCI FAR1 FAT3 FAT4 FBL FBXL22 FBXO22 FBXO34 FBXO42 FBXO6 FBXO7 FDPS FECH FEM1B FERMT3
FFAR1 FGD6 FGF7 FGFBP3 FGFR4 FHOD1 FIBCD1 FIGLA FIGNL2 FIS1 FJX1 FKBP11 FKBP8 FLT3LG FLVCR2 FMNL1 FMNL3 FMO1 FMO4 FMOD FNDC5 FNTB FOXD2 FOXH1 FOXK1
FOXN3 FOXP1 FOXS1 FRAT2 FREM2 FST FTCD FUBP1 FUT7 FXYD5 G3BP1 GAB3 GABARAPL1 GABPB2 GABRG3 GABRQ GADD45A GADD45B GALK1 GALNT14 GALNT2 GBGT1 GCH1 GCLM GDF15
GDNF GDPD3 GDPD5 GET4 GGA1 GGPS1 GH1 GIMAP8 GJA3 GJC1 GJD3 GLI1 GLIPR1L1 GLIS2 GLT8D1 GLTP GLTPD2 GMPPA GNAI3 GNAS GNAT1 GOLPH3 GOPC GORASP2 GPATCH4
GPR108 GPR137 GPR142 GPR3 GPR45 GPRC5B GPSM3 GRIN2C GRIN2D GRIN3B GRK5 GRSF1 GSK3A GSTA4 GTF3A GTSE1 GYS2 HAO2 HAPLN1 HAPLN3 HAUS3 HAX1 HBE1 HBEGF HBQ1
HCFC1 HCG22 HCN2 HCN3 HCRTR1 HDAC10 HDAC7 HDDC3 HECTD1 HERC6 HES1 HES3 HEXIM1 HFM1 HIBCH HIF1AN HINT1 HINT2 HIPK3 HKDC1 HMGN2 HNRNPA0 HNRNPA2B1 HNRNPH2 HNRNPR
HOMER3 HOOK2 HOXA5 HOXC5 HOXC8 HOXD8 HP HPDL HPS6 HPX HRH1 HRK HSD11B2 HTR1A HTR2A HYAL1 HYAL2 HYOU1 ICAM1 ICMT IER2 IFFO1 IFI27L2 IFI44L IFI6
IFITM2 IFT172 IGF1R IGF2 IGFBP1 IGFBP3 IGFBP4 IGFBP5 IGFBP6 IGSF22 IGSF8 IKZF2 IL16 IL17B IL17D IL19 IL20 IL26 IL27 IL27RA IL36R IL6 INCENP ING1 INHBE
INPP5D INSRR INTS1 INTS7 INTS8 IP6K3 IPO13 IPO9 IRF2BP1 IRS1 ISCU ISG15 ISG20L2 ISL1 ISX ISYNA1 ITFG2 ITGA10 ITGA7 ITLN1 ITLN2 ITM2B ITM2C ITPK1 ITPR2
IVNS1ABP JAG1 JAK2 JPH2 JRK KAZALD1 KBTBD7 KCNE2 KCNF1 KCNG3 KCNH1 KCNH2 KCNJ11 KCNJ12 KCNJ2 KCNJ9 KCNK15 KCNK7 KCTD13 KDELR1 KEL KHNYN KIF1B KIF20A KIF20B
KIF21B KIF22 KIF26B KIFC2 KISS1R KLC2 KLF16 KLHDC10 KLHDC8A KLHDC9 KLHL30 KLHL6 KLRC4 KPNA6 KPTN KRT39 KRTAP5-11 KRTAP5-5 KRTAP5-6 KRTCAP2 L3MBTL3 LAMC1 LASP1 LCAT LCE1E
LCE3A LCTL LDB1 LDHC LDLRAD2 LENEP LETMD1 LGALS12 LGMN LGTN LIMD2 LINGO1 LMO1 LMO2 LMO4 LOC391322 LOXHD1 LPAR3 LPAR5 LPCAT3 LPIN1 LPIN3 LRFN2 LRIG1 LRIG2
LRP10 LRP11 LRP4 LRRC20 LRRC34 LRRC36 LRRC37A3 LRRC41 LRRC42 LRRC4C LRRC8C LRRFIP1 LRRK1 LRRTM3 LTB LTB4R2 LTBP2 LTBP4 LY6G5C LYL1 LYPD6B LYSMD3 LYST LZIC LZTS2
M6PR MADCAM1 MAF MAGEL2 MAML3 MAN1C1 MAN2A2 MAP1A MAP1LC3B MAP2K3 MAP3K6 MAP4K2 MAPKBP1 MARCKS MARCKSL1 MARK2 MARK3 MARK4 MARS2 MAT1A MAT2A MATN3 MBTPS1 MC1R MC3R
MCM10 MEAF6 MED11 MEF2D MEI1 METRN METTL14 MEX3B MFN2 MGAT5B MITD1 MLEC MLLT11 MMAA MOAP1 MON1A MORF4L2 MOV10 MPP2 MPST MRGPRX4 MRPL10 MRPL11 MRPL16 MRPL17
MRPL23 MRPL4 MRPL42 MRPL53 MRPS11 MRPS12 MRPS33 MS4A12 MS4A6E MSI1 MTF1 MTF2 MTOR MUC1 MXD3 MYB MYC MYCBP2 MYEOV MYF6 MYL12A MYLIP MYO19 MYO1D MYO1F
MYO3A MYOC MYOF MYOG MYOM3 MYOZ1 MYSM1 NADK NAE1 NAGK NAGS NAP1L4 NAPA NCOA4 NECAP1 NECAP2 NEDD4 NEK5 NEK7 NELL1 NELL2 NES NETO2 NFASC NFAT5
NFATC2 NFATC4 NFE2L2 NFIL3 NGDN NHERF1 NHLRC1 NIPAL3 NIT1 NKAIN1 NKTR NME2 NMT2 NOB1 NOC3L NOG NOL9 NOP2 NOP58 NPC1 NPFF NPM3 NPPC NPR2 NPW
NQO2 NR2F2 NR4A2 NRBF2 NRXN2 NSFL1C NSMCE4A NSUN4 NT5C1A NTN5 NTNG1 NTRK3 NTS NUDC NUDT15 NUDT17 NUDT3 NUDT8 NUFIP2 NUP205 NUP210L NXN NXPH4 NXT1 OC90
OLFM2 OLFML2A OLFML3 OMA1 OPN5 OPTN OR11H4 OR2A14 OR2H2 OR2L13 OR4D2 OR4S1 OR51D1 OR51M1 OR56B4 OR9G4 ORAI1 ORAI2 OSTM1 OTUD3 OXT P2RX1 P2RX4 P2RY11 P2RY13
P4HTM PABPC1L PABPC4 PACRGL PACS1 PADI6 PAFAH1B2 PAFAH2 PAIP2B PARD6A PARP1 PARVA PCBP2 PCDH1 PCDH10 PCDHGB1 PCDHGB3 PCGF2 PCLO PCOLCE PCP4L1 PDCD10 PDE11A PDE4A PDE5A
PDGFD PDGFRB PDS5A PDXP PDZK1IP1 PDZRN4 PEAR1 PENK PERP PEX10 PEX12 PEX26 PEX5 PEX7 PFDN4 PGAM1 PGBD2 PGRMC2 PHC1 PHF12 PHLDA1 PHLDA2 PHLDB1 PHYH PID1
PIGC PIGV PIK3AP1 PIK3CA PIKFYVE PINK1 PIP5K1A PIP5K1B PITPNC1 PIWIL1 PLA2G1B PLCB2 PLCG1 PLCL1 PLEK PLEKHG5 PLEKHH3 PLK1 PLK2 PLK3 PLN PLXNA2 PLXND1 PM20D2 PMVK
PNPLA4 PNRC2 POLD4 POLI POLR3A POLR3B POMC POU2F1 POU2F2 PPA1 PPFIBP2 PPIA PPM1D PPM1H PPM1J PPM1L PPOX PPP1R13L PPP1R3E PPP1R9B PPP2R1B PPP2R2A PPP2R5A PPP4R1 PPP4R2
PPRC1 PPT2 PPY PRAME PRCD PRDX1 PREB PRH1 PRIM2 PRKAB1 PRKAB2 PRKACA PRKAG1 PRKCE PRMT3 PRMT5 PRMT6 PROC PROX2 PRPF18 PRPF38A PRPF40A PRR23B PRSS23 PRSS35
PSMB11 PSMD9 PSTK PSTPIP2 PTDSS2 PTGER1 PTGER3 PTGR1 PTGS2 PTMA PTMS PTP4A2 PTPN11 PTPN22 PTPN7 PTPRCAP PTPRF PTPRJ PTPRT PTPRU PTTG1IP PUM2 PWWP2A PXT1 PYGO2
QKI QTRT1 R3HCC1 R3HDM2 RAB11FIP4 RAB13 RAB18 RAB1A RAB20 RAB24 RAB37 RAB7A RABAC1 RABGGTA RABIF RAC3 RAD54L RAD9A RAI1 RALGPS2 RAMP1 RAMP3 RAN RAP2C RAPGEF3
RASD2 RASGRP1 RASGRP2 RASGRP3 RAVER2 RBBP4 RBBP5 RBM15 RBM15B RBM17 RBM19 RBM38 RBM4B RBPMS RCC1 RCCD1 RCOR1 RCOR2 RCOR3 RCVRN RDH12 REG4 RELL1 RET REXO1
RFESD RFPL2 RFT1 RFX7 RFXAP RGL2 RGMB RGS10 RGS2 RGS3 RGS4 RHOF RHOG RHOQ RICTOR RILP RNASE4 RNASEH2B RND2 RNF139 RNF141 RNF146 RNF207 RNF214 RNF43
RNPEPL1 ROBO3 ROMO1 RP9 RPAP2 RPL11 RPL27 RPL36 RPL5 RPL6 RPN2 RPP14 RPS14 RPS26 RPS6KA4 RPSA RPUSD1 RPUSD2 RRAGB RRBP1 RRM2 RSAD1 RSPH6A RSPO3 RTBDN
RTN4RL2 RUFY2 RUNX3 RWDD3 RXFP2 RXFP3 S100A10 S100A11 S100A14 S100A2 S100A6 S100A9 S1PR1 S1PR2 SALL4 SAMD4B SAMD9 SARM1 SARS2 SATL1 SBF1 SCAMP1 SCGB1C1 SCGB2A2 SCN5A
SCNN1G SCRN2 SDAD1 SDC3 SDF2L1 SDK2 SEC14L5 SEC24B SEC31B SEC61A2 SEC61G SEL1L3 SELL SEMA3G SEMA6A SERINC4 SERPINC1 SERTAD3 SETBP1 SETD4 SF3A3 SF3B4 SFN SFTPA1 SFTPA2
SGK1 SGK2 SGMS1 SGPL1 SH2B3 SH2D3A SH2D4B SH3BGRL3 SH3BP5L SH3GL1 SH3GLB1 SH3RF3 SHF SIAH2 SIDT2 SIK2 SIX5 SKA3 SLC12A5 SLC12A9 SLC13A3 SLC14A1 SLC16A11 SLC16A14 SLC1A5
SLC23A3 SLC25A1 SLC25A19 SLC25A22 SLC25A3 SLC25A31 SLC25A44 SLC27A4 SLC27A5 SLC29A3 SLC2A13 SLC2A3 SLC2A4 SLC2A8 SLC32A1 SLC35E4 SLC37A4 SLC38A10 SLC38A8 SLC39A14 SLC43A2 SLC5A5 SLC6A16 SLC6A19 SLC6A9
SLC75A1 SLC7A6 SLC9A1 SLC9A8 SLCO3A1 SLFN12L SLFN14 SLITRK5 SMAD2 SMARCD1 SMCP SMG7 SMPD3 SMUG1 SMYD2 SMYD5 SNAP23 SNAPC2 SNCG SNRPE SNX18 SOAT1 SOCS1 SOCS7 SOD2
SORT1 SOST SOX2 SOX9 SP1 SPACA4 SPEG SPHK1 SPIRE1 SPNS1 SPO11 SPR SPRR1B SPRY2 SPRYD4 SPSB2 SPTBN4 SQLE SRCIN1 SRD5A3 SRF SRGAP1 SRP9 SRRM4 SRXN1
SSH2 ST18 ST3GAL1 ST8SIA2 STARD3 STAT3 STAT6 STC2 STIM1 STK32B STX3 STX5 STXBP3 SUDS3 SUFU SUOX SUSD2 SVIP SYCP2 SYNJ2 SYNPO2L SYT12 SYT8 TAC1 TAF1C
TAF6L TARS2 TATDN1 TBC1D21 TBC1D24 TBC1D2B TBC1D8 TBX1 TBX10 TCEA2 TCL1A TCL1B TDP1 TDRD3 TEP1 TESK1 TESK2 TFAM TFAP2B TGFB3 TH THAP9 THBD THBS1 THBS3
TIGD6 TIMM22 TIMM44 TINF2 TIPARP TIPE2 TIPRL TLCD1 TLE1 TLE3 TLL2 TLN2 TLR5 TLR9 TM7SF2 TM7SF3 TMCC2 TMED2 TMED9 TMEM102 TMEM106C TMEM109 TMEM114 TMEM121 TMEM134
TMEM141 TMEM161A TMEM167B TMEM171 TMEM192 TMEM200B TMEM201 TMEM208 TMEM39B TMEM41A TMEM52 TMEM82 TMEM91 TMEM92 TMIGD1 TMOD3 TMOD4 TMPRSS11D TMPRSS9 TMTC2 TNFRSF10D TNFRSF12A TNFRSF14 TNFRSF18 TNFRSF1B
TNFRSF21 TNFRSF25 TNFRSF8 TNK2 TNNI2 TNNI3 TNNT1 TNNT2 TNR TOB1 TOMM40L TOMM5 TOP1MT TOP2B TOPBP1 TOR3A TOX TP53BP2 TPD52L1 TPI1 TPM3 TPO TPR TRAF3 TRAF4
TRAF5 TRAF6 TRAM1 TRAPPC3 TRAPPC5 TRIB1 TRIB2 TRIM14 TRIM23 TRIM28 TRIM46 TRIM47 TRIM54 TRIM65 TRIM69 TRPM1 TRPM5 TRPM8 TSC22D1 TSC22D2 TSEN54 TSHR TSPAN15 TSSC4 TSTD1
TTC7B TTL TTLL12 TTN TUBA1B TUBGCP2 TUT1 TXNDC12 TXNIP TYRO3 TYSND1 UBAC2 UBE2E3 UBE2F UBE2K UBE2L6 UBE2Q1 UBE2T UBE2Z UBE4B UBQLN4 UBTF UBXN1 UCHL3 UCK2
UEVLD UHRF1 UIMC1 ULBP3 ULK3 UNC119B UNC13D UNC45A UNC93B1 UNK UPK2 UQCRC2 UQCRFS1 UROD USH1G USP1 USP12 USP26 USP36 USP4 VAMP1 VARS2 VASP VAV2 VEGFC
VIM VKORC1 VMO1 VPS11 VPS13D VPS18 VPS26A VSTM2B VTA1 VWA3B VWA5B2 WASF2 WBP4 WDR18 WDR25 WDR38 WDR70 WDR73 WNT1 WNT11 WNT3A WNT7B WNT9A WWOX XDH
XIRP1 XPR1 YAF2 YARS2 YBX2 YDJC YEATS4 YME1L1 YOD1 YRDC YTHDF2 YWHAG YY1 ZAR1L ZBTB39 ZBTB45 ZBTB7B ZCWPW1 ZDHHC13 ZDHHC22 ZDHHC24 ZDHHC8 ZFC3H1 ZFP36L1 ZFP36L2
ZFYVE26 ZFYVE9 ZKSCAN5 ZMAT3 ZMYM2 ZMYM5 ZMYND10 ZNF142 ZNF185 ZNF20 ZNF212 ZNF219 ZNF25 ZNF250 ZNF251 ZNF274 ZNF300 ZNF304 ZNF335 ZNF383 ZNF385A ZNF438 ZNF440 ZNF491 ZNF511
ZNF513 ZNF544 ZNF580 ZNF593 ZNF616 ZNF639 ZNF652 ZNF684 ZNF687 ZNF692 ZNF700 ZNF747 ZNF75D ZNF771 ZNF821 ZNF835 ZNF839 ZRANB2 ZSCAN20 ZSWIM6 ZZZ3

Study: PMID:21964334
